Transcription factor: Crebbp (CREB binding protein) (part 3 of 4)
Species: Mus musculus
Database: TFLink, small- and large-scale evidence

Targets, continued:
Tmem131, H2-Q7, Tph1, Nit2, Vps18, Iws1, Phospho2, Gnaz, Kdm4b, Tpcn2, Slc72a1, Plek2, Pcbp2, Syf2, Cenpf, Rad1, Tro, Izumo4, Ecrg4, Lrrc1, Klf3, F2rl1, Mif4gd, Comtd1, Dym,
Sdf2, Hs2st1, Gm20696, Eif2d, Daxx, Fgd4, Usp35, Polr3f, Adamts5, Uchl1, Rnasel, Arhgef10l, Ears2, Kbtbd4, Dgat2, Bcl2l13, Chaf1b, Ighv1-67, Or7g31, Fau, Pde6d, Bcl7c, Onecut1, Pwwp3b, B4galnt2,
Cacna1g, Gabrp, Mdh2, 9430069I07Rik, Tjp3, Xkr5, Cxcl10, Bcl6b, Slc31a2, Gorab, Sez6l2, Traip, Dazap1, Haus5, Tpsg1, Gsx1, Bin1, Xkr6, Tox4, Ubb, Stmn1, Doc2a, Lmna, Coa5, Slc46a1,
Kifap3, Zgpat, Glra2, Zfp69, Herc3, Pxn, Luc7l, Adcy6, Otulinl, Phyh, Qrfp, Cyp4f17, Tbc1d24, Lca5, Slc1a1, Prpsap1, Mkln1, Zfyve16, Cox5a, Zfp607b, Neurl2, Plcxd2, Klhl33, Lgals3, Rgs19,
Nemp2, Megf6, Chchd6, Trim44, Fzd1, Ube2d3, E2f6, Hfe, Ube3a, Hes1, Mfap1a, Omp, Map3k10, Slc25a22, Epm2a, Ttll1, Fbxo44, Zfp426, Rap2a, Crcp, Slc13a1, Psma7, Tmtc2, Chst15, Slc8b1,
Zbtb10, Crnkl1, Smarcc2, Mettl8, Kpna3, Gmeb2, Rnf214, Klhl28, Rnf8, Mrrf, Zik1, Zfp446, Acbd3, Ap3s2, Tceanc2, Atf6b, Dctpp1, Mapk1ip1, Cd274, Sycp3, Wnt16, A530084C06Rik, Sptbn4, Notch1, Gtf2ird2,
Rabif, Susd4, H2bc27, Ctif, Il3ra, Gtf2i, Septin8, Slc52a3, Lrr1, Ppp1r26, Dhrs11, Mzf1, Zfp518b, Lias, Lamp1, Tanc2, P2rx3, Jun, Gm17268, Eif3m, Saysd1, Zfp280c, Adk, Iqcf5, Pigu,
Nol4l, Gns, Crxos, Itpa, Dpcd, Eif4e2, Ppp4r1, Fanci, Kcnu1, Eif3e, Tfec, Samd10, Ell, Hrnr, Pvr, Plekhg2, Cyp2s1, R3hdm2, Fam53c, Epn2, Nlrc5, Mpv17, Chrnb4, Rab3il1, Syt9,
Adap1, Tm4sf19, Lrpprc, Adamts1, Pcca, Ranbp10, Rbpms, Entr1, Furin, Paip2b, Tzmp1, Sclt1, Cstb, Tmco2, Cul4b, Matk, Gap43, Riox2, Angptl2, Pfkp, Cygb, Tgfbr2, Gm37988, Zfp266, Kiaa0895,
Ncbp3, Natd1, Pogk, Gm43720, Zfp74, Ddx1, Med28, Tbc1d19, Psmc5, Igf2, Tbr1, Celf1, Mpzl1, Heatr5b, Mcrip1, Ddit3, Map2k7, Isoc2b, Aktip, Atp5f1e, Tmem222, Gm49342, Peli1, Trpm7, Chd6,
Vamp3, Adtrp, Trpm5, Atg9a, Gamt, Nt5c, Zdhhc17, Nudt2, Ciart, Aox3, Lcorl, Ddhd1, Nfatc2ip, Slc2a6, Aldh1a3, Tle5, Mastl, Pex12, Nsun5, Pgap2, Timm29, Phldb2, Larp1, Krtcap3, Inpp4b,
Sars1, Rasa2, Klhl24, Or55b3, Sec23b, Frg2f1, Fut4, Adgrg6, Slc30a10, Smim30, Ankrd24, Ppp1r15b, Lmbr1l, Rpl23a, Prtn3, Gemin4, Mrps35, Dipk2a, Marchf5, Nol3, Ift140, Pdgfd, Ttc14, Rnf150, Yjefn3,
Spred2, Tmem9b, Ociad1, Calcoco2, Pcyt1a, Gask1b, Exosc8, Ncoa7, Ubl7, Timm23, Nrip2, Rps19bp1, Nono, Nr2f2, Slc52a2, Sp100, Tnfrsf9, Prrt4, Impa1, Cops2, Prelid2, Slmap, Rnf19a, Arhgap18, Sema3e,
Frs2, Idh2, Tsc22d2, Fibin, Smtnl2, Gpr162, Cops6, Sipa1l1, Mgat4c, Os9, Tmem132a, Polr2h, Zfp511, Tmx4, Gprc5c, Ltbr, Uchl3, Ciao2a, Cox17, Mtnd6, Slc25a45, Nuggc, Pi4k2a, Rps6ka1, Icmt,
Surf1, Dsc2, Lama4, Kcnab1, Rell2, Suv39h1, Snrnp48, Gm28557, Ca5a, Pou2af3, Lrrc15, Ddt, Psmc4, Zfp595, Plekhh2, Lyrm1, Eif2ak3, Ctnnal1, Dbndd2, Dync2i1, Upf3a, Strn4, Susd6, Lcp1, Fasn,
Ttc21a, Dnai7, Ddx39b, Nfu1, Sel1l2, Mrpl17, Casp2, Slc10a3, Chsy1, Trrap, Pex11b, Pfkfb4, Lrp5, Ccdc38, Rps26, Thbs1, Rfx2, Anapc1, Tsc22d3, Ikzf2, Foxi2, Gm10643, Adarb1, Lhfpl2, Itgb5,
Ezh1, S100a6, Sephs2, Nvl, Marchf11, Lmcd1, Kat5, Preb, Gnas, Phb1, Extl3, Tmpo, Acat1, Prdm1, Pla2g2c, Mrpl40, Pigx, Orai1, Tnks2, Sulf2, Nipal2, Zc2hc1a, Ckap2, Armc9, Cfap77,
Fam193b, Lrrc40, Tfpi, Dcaf12, Abi2, Actn3, Dnajc10, Kctd6, Styxl1, Efcab3, Slc25a33, Jade3, Ptgs1, Wrn, Daam2, Tbc1d20, Hax1, Zfp865, Lman2, Atad5, Tmem216, Dpysl3, Elmod3, Zfp947, Zfp747,
Gm10801, Osbpl11, Notum, Pdzrn3, Aacs, Igf2bp1, Kank3, Pcbp3, Plscr1, Hspb1, Wdr36, Inava, Spint2, Mutyh, Serhl, Samm50, Gfra4, Hexb, Crygn, Lrsam1, Synj2bp, Bcl7b, Soat2, Fbxl9, Tnpo3,
Tmbim6, Mrpl44, Tmem50b, Dpy19l4, Gjb3, Mtcl1, Ece2, Bod1l, Dguok, Kat6a, Zswim9, Zfp637, Hadh, Spata7, Rapgef3, Il22ra1, Phax, Lrrc27, Rnase4, Sf3a3, Arid1b, Rpl22l1, Wdr38, Tmem164, Oat,
Dock6, Ltn1, Ccdc61, Med1, Fbxo32, Actn1, Klc2, Zcchc7, Tyw5, Dusp23, Klhdc1, Tmcc3, Ccdc57, Pdzd7, Lyrm9, Vcf1, Flt3l, Kng2, Irs2, Tbc1d23, Gm20390, Gstt3, Cchcr1, Vmn2r108, Zfp580,
Rps15, Gtf2a1, Aire, Swsap1, Depp1, Lsm7, Zfp524, Eif5, Mllt3, Bcl2, Srsf4, Map3k1, Spata3, Ptges3, Prmt7, Ttll7, Timm44, Tcn2, Rbm7, Ecpas, Col23a1, Itprip, Nck1, Paqr4, Ppa1,
Ywhae, Pikfyve, Prdm6, Zfp706, H2bc22, Ano8, Cenpu, Mamdc4, Or11a4, Dtd2, Acss3, Samd14, Rbsn, Tecpr2, Usf3, Poglut2, Gm9949, Epop, Sox11, Sema3d, Zkscan16, Arhgef38, Kdm5a, Plk1, Aste1,
Gm42688, Tent5a, Spty2d1, Atp2b4, Gtf3c3, Adamts8, Rps6kc1, Ap3b2, Scg3, Samd9l, Vwa5b2, Cbfb, Mest, Cpsf4l, Cdc45, Pofut1, Foxs1, Them4, Dgkh, Tubgcp5, Tmem208, Crybb3, Kifc3, Atp6v0c, Phgdh,
Abca17, Cthrc1, Lrrc17, Mbnl1, Med18, Tmem231, Tmem11, Elob, Mblac2, Dstn, Mkx, Git1, Bard1, Ltv1, Clec14a, Pogz, Mapk6, Gm4861, Cdk1, Faah, Socs5, Csnk1a1, Tmsb4x, Cntf, Sik3,
Tpd52l1, Got1, Taf5, Gtse1, Fas, Letm1, Acadvl, Unc13c, Pik3cb, Ctu2, Marchf7, Ppp2r2d, Cavin1, 6430550D23Rik, B3gnt4, Pacrgl, Nanp, Tnfaip8, Kcnj6, Tomm40l, Elp2, Rcc1, Terf2ip, Tufm, Zfp322a,
Arhgdib, Zc3h3, Fgf15, Foxp4, Fndc3b, Pdcd7, Itgb1bp1, Plxnb2, Timm10, Cyp2d22, Ddx18, Espl1, Fxr2, Msrb3, Fbxo15, Ca13, Heg1, Osbpl2, Zfp532, Ube2n, Gtpbp2, Trp53i13, Pde7a, Sec24c, Ankrd39,
H2-K1, Gm527, Hes6, Snai3, Tma16, Ppp3cb, Marchf8, Cnot10, B3gat3, Rps13, Ca3, Ldhb, Zfp788, Matn2, Mphosph6, Eif3d, Rrs1, Efhc1, Rbl2, Mis18bp1, Spaca9, Trpm4, Tshz2, Tmem150a, Tfb1m,
Rcor2, Septin4, Pnpla3, Rpl18a, Apex1, Cldn4, Emsy, Gprasp1, Dock4, Gna15, Scamp4, Ciapin1, Pole4, Atp5mg, Dlx6, Odc1, Fam120b, Kdelr3, Ccdc13, Dcaf7, Stpg3, Zfp335, Slc1a7, Invs, Cox7a2,
Tnni1, Gbp7, Commd9, Ensa, Rnf111, Mrpl47, Zfp605, Oasl1, Anapc5, Gnpda2, Zfp940, Wdr75, Ssr1, Usp38, Zfp354b, Trank1, Mvb12a, Rnf187, Dop1b, Rnf114, Htr1b, Ghr, Foxj3, Serpini1, Hspe1,
Grid2ip, Nsmce3, Lmtk2, Prkar2a, Slc12a5, Lhfpl6, Dnajc7, Nphp3, Czib, Slc15a4, Phrf1, S100a1, Dazap2, Iqch, Lamtor4, Itsn1, Dvl1, Pdzd8, Ppib, Cdkn1b, Serf2, Cxxc1, Ndufb3, Zfp512b, Inpp5k,
Otof, Gpank1, Rnf216, Fem1a, Impg2, Psma1, Cdc40, Ywhah, Hoxa2, Tm2d3, Irak1, Ankrd37, Cyb561d2, Phf20, Mbnl2, Rnf25, Rbm27, A130057D12Rik, Thap1, Il1rn, Abcb1a, Sec61g, Anln, Ppp1r15a, Qser1,
Ogfod1, Trabd2b, Uba2, Rfc5, Mthfsl, Canx, Kremen1, Gstk1, Ndufa10, Otoa, Plin3, Tmed1, Sacm1l, Apc, Npm3, Pex10, Fsbp, Pgm2, Sycp2, Srsf7, Rab30, Ndufa12, Sco2, Mterf2, Gpr85,
Cav1, Ube2j2, Trim65, Ifnb1, Ppwd1, Rps18, Smagp, Nr1h3, Mgat1, Wipf1, Pick1, Spdye4b, Tspan5, Nup133, Morf4l2, Fntb, Clk4, Ubc, Grm6, Agbl3, Hapln4, Dnttip2, Pias2, Nfkbil1, Dusp11,
Aifm2, Agfg2, Bcar1, Akna, Cnppd1, Psg16, Rasgrf1, Tcf4, Smim12, Ccdc146, Nfat5, Cdc42ep4, Tubg1, Klhl21, Aamdc, Rabl2, Psmd13, Tpgs1, Uap1l1, Trim3, Glipr1l1, Zbtb4, Prkar2b, Rin1, Zfp945,
Ppp1r9b, Anxa5, U2af2, Fam3c, Pafah1b3, Mageb16, Scarf2, Dlat, Mink1, BC034090, Gm28539, Telo2, Tmem68, Gnao1, Hs1bp3, Oc90, Pdik1l, Dnajb5, Itga4, Rasgef1c, Atp2c2, Sparc, Emc3, Ckap4, Ddias,
Arglu1, Mfn1, Ntan1, Zfp738, Pym1, Catspere2, Ramac, Acp2, Mroh6, Atf1, Stk38l, Dipk1a, Sgk1, Tcl1, Thy1, Carf, Cpa4, Heca, Cyrib, Opa3, Gm26920, Etfb, Gmip, Setd2, Ascc3,
Fkbp9, Gipr, Shoc2, Exd2, Arv1, Ano6, Lig3, Eif2s1, Micu2, Zfp523, Abcg2, Gstm6, Trappc3, Ccnd1, Txndc12, Ctdp1, Ddx49, Abi1, Gon4l, Fchsd1, Klhdc9, Dcaf1, Pih1d1, Rad21, Cass4,
Rpia, Epc1, Ikzf5, Ctu1, Gm10941, Sos2, Dmbx1, Dis3l, Adgrl1, Ildr1, Copg1, Atp11c, Copb2, Rbbp4, Usp46, A430033K04Rik, Cntd1, Fcgrt, Nomo1, Ncoa6, Gpr35, Bglap3, Zfp563, B3galnt2, Chrna9,
Pdp2, Zfp800, Psmb8, Rcor3, Adam32, Krt35, Zbtb37, Epm2aip1, Wnt8a, Wnt1, Bckdk, Garre1, Myo1e, Slc35c1, Ogdhl, Eef1akmt1, Rbm15b, Foxk2, Uaca, Bmpr2, Dennd3, Gadd45b, Chek1, Sult2b1, Zim1,
Cep250, Dixdc1, Tmt1a, Csk, Cdk10, Sema7a, Itln1, Ptprr, Igsf3, Rpusd3, Dnaaf4, Ccdc85c, Paxx, Evi5l, Rtcb, Vegfa, Spop, Kif11, Nudt1, Nhs, Vps13d, Armcx5, Coxfa4, Ascc2, Dffb,
Mmp2, Sc5d, Shisa6, Wac, Bcl2l1, Ap4b1, Elp3, Adamts6, Prr18, Map4k3, Cyb5r2, Efna1, Irf3, Sh3bgrl, Mlxip, Cav3, Rbks, Nek5, Fam221b, Syne3, Spred1, Trib3, Plec, Tm4sf1, Endou,
Serpinh1, Cyp46a1, Gng10, Tdrd3, Pafah2, Vma22, Ca9, Zmynd8, Utp20, Psat1, Sarm1, Krtap5-5, 1810024B03Rik, Col3a1, Map4k1, Reep6, Hrc, Rasgrp2, Mrps10, Itgb8, Med8, Nol12, Acacb, Ppil2, Zfp1,
Gsk3a, P4htm, Gm10300, Yrdc, Smarca5, Tpk1, Esrrb, Galnt10, Dcp1a, Lpin2, Mcu, Dmxl1, Hook1, Atg5, Rpp21, Dmrta2, Rilpl2, Trmt1l, Tcerg1, Foxn4, Adgra2, Hspa12a, Zfp229, Egln2, Tmem256,
Trp53rkb, Tgm2, Ncoa2, Gmfg, Gm2a, Txnl4b, Lsm5, Crot, Ankle2, Sart1, Emilin1, Abhd14a, Cog3, Wnt11, Golm2, Ascc1, Mfap2, Fahd1, Ppp1r11, Nppc, Cgref1, Zkscan5, Mpv17l2, Zng1, Cradd,
Slc49a4, Faf1, Stxbp1, Eps15l1, Speg, Pbrm1, Abcc10, Postn, Gdf6, Ucp2, Tnni3, Ipmk, Tnf, Oas1b, Dck, Rs1, Eefsec, Mex3c, Gmcl1, Tefm, Rexo1, Bcl9l, Adamts9, Otulin, Camp,
Syce2, Mllt6, Ripor1, Klhl11, Ctsd, Usp49, Chrac1, Gatd1, Zfp239, Ctdspl, Il4i1, Cyren, Gm867, Hoxa5, Pus3, Six2, Nmnat1, Stambp, Runx3, Prkch, Zfp160, Cdadc1, Cdk14, Lin54, Arpc5,
Pon2, Gas1, Kcna7, Dusp12, Mrps11, Coasy, Babam2, Mc3r, Tprg1l, Zfp184, Tal2, Xrcc3, Kcnh8, Specc1, Mgarp, Tsc2, Lamtor5, Ankhd1, Fst, Rfx7, Mmp17, Pla1a, Plxdc2, Mrps30, Pgpep1,
Thoc3, Zfp57, Spns1, Enkd1, Slc39a14, Ehf, Stub1, Cebpb, Arf4, Vkorc1l1, Kif20b, Best1, Cnrip1, Il9r, Armcx6, Rorc, Phlda3, Cdca4, Rer1, Mblac1, Cabp2, Hvcn1, Nol11, Vim, Entpd7,
Gm21992, Fgf17, Park7, Prickle1, Mdk, Cd1d1, Zfp143, Prkab2, Usp6nl, Naa35, Tmem176a, Magi3, Tpst2, Tmem170b, Cuta, Gaa, Garnl3, Xab2, Tnc, Rab34, Smim14, Fhip2a, Atp6v0d1, Oscp1, H1f3,
Rc3h2, Optc, Pls1, Diaph2, Tra2b, Mxd4, Svil, Ppp6r3, Fyco1, Rnf225, Podxl2, Ncbp2, Ifitm10, Med16, Tex264, Zbtb7c, Tlr4, Ddi2, Nadk2, Mmp19, Bcl6, Hic2, Aldh7a1, Jtb, Frat1,
Pmf1, Ccn2, Arl8b, Irgm1, Jakmip1, Immp1l, Hmox1, Setd1a, Pithd1, Plaat5, Galr3, Slc7a6, Srprb, Ccdc74a, Mrgbp, Or2at4, Fezf1, H2ax, Klf8, Sema4b, Ghitm, Lclat1, Prss46, Taf15, Ptpn18,
Zfp963, Stip1, Tada2b, Polh, Morc3, Nap1l3, Plppr1, Rab3b, Prc1, Actr1a, Hcfc2, Sdha, Adgrb2, Rpusd2, Hells, Igkv18-36, Tacc3, Ptgfr, Gm5444, Pam, Tm2d1, Pnp, Cct4, Alkbh5, Rnmt,
Smim13, Cep97, Usp12, Btg2, Nckap5l, Atp6v1e2, Ctps1, Prox1, Ift25, Eci1, Mus81, Gsto1, Uqcrc1, Plekhf2, Ssu72, Gm10718, Gng12, Mrpl33, Nectin1, Zfp189, Maff, Mt2, Plxna1, Klhdc3, Gm13889,
Ccnjl, Prkag2, Zscan12, Atp11b, Slc25a34, Spata20, Icam5, Rab37, Zcchc8, Ak4, Thap11, Arfgap2, Shank2, Gm9776, Mrpl30, Chd4, Mid2, Kansl2, Gpx8, Abcc2, Fastkd2, Btg3, Vat1, Ift46, Dram2,
Polr1b, Sema6b, Tmem38b, Kpna2, Ccdc59, Galnt9, Col6a5, Rrp9, Sra1, Crim1, Epg5, Ino80, Pip5k1c, Huwe1, Pstk, Ppp1r3b, Acad9, Slc6a21, Rab1b, Ubxn4, Nup210, Phtf1, Tbp, Ccdc34, Rhbdl1,
Rpp38, Epas1, Ankrd13d, Rnf185, Prima1, Ccn4, Or51b6b, Tbpl1, Thg1l, Filip1l, Cercam, Ccdc66, Tuba1b, Mog, Kif2a, Arfgap1, Oip5, Thap3, Ncbp1, Pcgf5, Zc3h14, Gatb, Usp27x, Rab5if, Kansl1,
P2ry12, Plaa, Tgfa, Dram1, Osbp2, Lyzl6, Slc25a16, Gatc, Fam78a, Gm9961, Eml3, Agxt, Eif1a, Layn, Akap10, Ap1b1, Znrf1, Kdr, Dus4l, Trip12, Sned1, Top3a, Rmdn3, Ercc6l2, Zfp599,
Ppp4c, Zfp119a, Rnf31, Pak4, Slc25a44, Fut10, Mcc, Asb1, Dlk2, Slc4a1ap, Tex14, E2f3, Pcnx1, Ttc33, Cfap53, Spry2, Pitpnm3, Pde8a, Ppie, Ooep, Btbd9, Mid1, Foxp1, Vsir, Mnmip1,
Ccdc124, Trp53bp1, Wdr6, Gramd4, Tmem205, Xpo7, Ndufa13, Ripk1, Arl1, Atxn1, Klhl35, Rnasek, Trim6, Pabir1, Nipsnap1, Tmcc1, Phkb, Ep300, Glt8d2, Gabra4, Arl4d, Gemin7, Gnb3, Gm973, Slc39a9,
Acbd6, Bicd1, Eipr1, Slc2a3, Dock3, Pgm3, Wiz, Aimp1, Numb, Mdp1, Shank3, Noa1, Lrp2bp, Map4k2, Tsc22d1, Itch, Dhx8, Arpp19, Tesmin, Eef1a1, Srm, Npas2, Tigar, Osbpl5, Ube2j1,
Urod, Ercc5, Gdnf, Tagln, 4930503L19Rik, Ctsb, Dpp3, Klf13, Akr7a5, Noazfp, Ss18, Paics, Smpd5, Swi5, Marf1, Mplkip, Semg1, Seh1l, Praf2, Washc5, Srrm4, Mrtfb, Ppp2cb, Nras, Ammecr1,
Wdr25, Pag1, Rrp15, Dnajb3, Sash1, Dcaf13, Col7a1, Ginm1, Tmbim1, Slc7a6os, Gramd2a, Dot1l, Pitpnc1, Zpr1, Gm3164, Mlph, Hoxb6, Ddx17, Aldh1l1, Necap2, Tmem267, Lsm3, Stpg1, Dhx9, Scn9a,
S100pbp, Fam90a1b, Cgrrf1, Ddx19a, Samd12, Cage1, Ypel5, Irf5, Opn1sw, Mier2, Tmem79, Rhoa, Snx14, Cebpa, Srrm1, Bbs1, Fggy, Arhgef19, Slain2, Cdc25b, Slc67a2, Mrps6, Acsf3, Pold2, Rbm5,
Ifitm2, Hyls1, Enc1, Stk38, B4galt6, Gfpt2, Trib1, Gm10964, Litaf, Anapc16, Vldlr, Hinfp, Magoh, Aldoa, Gucy1b2, Rtn3, Sema6a, Zkscan3, Pomp, Hscb, Med25, Hnrnpl, Gng7, Dctn5, Abraxas1,
Slc66a1, Asb17, Klhl9, Ak2, Snn, Dars1, Zfp938, Anp32b, Ndufa8, Srrm2, Kif28, Ero1b, Slc16a9, Vangl2, Rbm8a, Psap, Tmem259, Nrxn2, Tubgcp6, Slc23a2, Fbxo38, Slc30a7, Fancb, Fgd5, Sertad4,
Glrx5, Ctxn2, Gramd1a, Parp9, Kif21b, Grk2, Galnt2, Steap4, Plpp5, Nob1, Paqr3, Wbp1, Trim66, Gins2, Zfp820, Ccdc63, Idua, Sec16b, Epb41l4a, Slc7a3, Rhot1, Ddx47, Map3k11, Rps11, Myo9a,
Tmc3, Rps6ka6, Bcas3, Mapk1, Washc1, Hadha, Ly75, Adm, Hras, Pde7b, Prrc2a, Vdac2, Fev, Dync1i1, Clp1, Lgals8, Rint1, Skp2, Flad1, Bbs9, Tmed4, Hoxd4, Rab39b, Ap2a1, Acin1,
Slc22a5, Ntn1, Xpo4, Lin7b, Flii, E2f2, Arhgap1, Crybg1, Ddx19b, Camsap1, Dhrs13, Mapk11, Aip, Tvp23b, Nufip1, Ahctf1, Spic, Ndufa3, Ppp2r5d, Gps2, Gsk3b, Hltf, Elp5, Elac1, Sema5a,
Ezr, Rbpj, Atf5, Clns1a, Golga1, Actr10, Sbsn, Mtx3, Sfpq, Asb13, Abhd13, Or10aa1, Farsa, Setd5, Patz1, Ccdc127, Wtip, H2bc9, H2-T22, Yipf4, Acer2, Rhbdf1, Tubb6, Dok4, Piezo1,
Brpf3, Cox7a2l, Pnrc2, Wnt5a, Zbtb22, Mfap5, Gnb1l, Crmp1, Pak1, Mrps25, Timm8b, Kmt5c, Ccdc71, Vta1, Pcdhga1, Ccnt1, Phc3, P4ha2, Scfd2, Pwwp2b, Mthfd1l, Psmf1, Fbxo3, Hsd17b11, Shfl,
Gramd1b, Kri1, Wdhd1, Mat1a, Rnft1, Trappc14, Dpep1, Csrp1, Dpp9, Pygo2, Rprd1a, Mapre1, Tomm5, Ccdc71l, Brd10, Myl9, Mrps5, Atp6ap1, Gm20431, Smpdl3b, Ascl4, Ticrr, Mtap, Rnf14, Slc35h1,
Pard3, Ssx2ip, Ralb, Pclo, Slc27a4, Cald1, Efcab14, Raf1, Grpel1, Retreg3, Pex6, Iftap, Sumo1, Ankrd1, Scml2, Zbtb11, Rnf2, Hif1an, Uspl1, Osmr, Sp1, Rtn4r, Slc29a1, Atxn7l3, Chchd5,
Fabp5, Prr3, Morn5, Zfp60, Tdh, Eif4e, Llgl2, Calcr, Sympk, Pou5f1, Zkscan14, Polr3d, Bax, Dab2, Ctxnd1, Gm21983, Aurkaip1, Kyat3, Gm14393, Tfap2c, Flcn, Tnfaip2, Pik3r1, Rps6ka3, Rnf122,
Zfp956, Gpaa1, Htra2, Clk1, Dcun1d2, Tent4b, Azin2, Troap, Pcyox1, Mypop, Cox6b2, Cd59b, Tspyl4, Pgbd5, Mta2, Ndufs1, Rab15, Cdon, Pdxdc1, Cpsf6, Dnm3, Ptpn3, Trim27, Tmem169, Lcn4,
Endog, Axin1, Git2, Golga7, Lyz2, Rhno1, Mon1b, Crlf2, Shisa5, Cryzl1, Slc7a9, Camta2, Gm5148, Sh3rf2, Tomm70a, Ermn, Gas7, Dnmt1, Fam227a, Abcc9, Nbr1, Atp6v0a2, Crls1, Pkd1, Gramd2b,
Nabp1, Rbm45, Rpf2, Mrpl27, Nyap1, Ankrd35, 2010109A12Rik, Ccdc18, Tmem168, Pus1, Ubr5, Cd81, Nat9, Mapda, Gmfb, Depdc1a, Nlk, Dnph1, Camk2d, Tmem179b, Rpl41, Slc35b2, Spata31d1b, Trim7, Anks6,
Rbbp5, Slc39a13, Cacnb4, Srebf1, Tet1, Shc1, Limk2, Gtf2f1, Ccdc88c, Abtb1, Styxl2, Rsrp1, Tube1, Tmem41a, Csad, Trim32, Ddx54, Olfm3, Impdh1, Nfkbiz, Cops3, Grcc10, Eef1b2, Gnat2, Alyref,
Rybp, Scara3, Misfa, Dap, Srgap3, Mrm1, Ccdc148, Igsf11, Hspa14, Rpa1, Sdhaf4, Exoc5, Golga2, Airim, Nme4, Npnt, Apbb3, Trp53inp1, Fitm2, Nudt6, Mtdh, Alg13, Shank1, Bscl2, Tmx1,
Col6a3, Abcf3, Slc9b2, Ubxn8, Gstt1, Dctn1, Nucb2, Leng8, Plekhs1, Cripto, Ighmbp2, Gnb2, Cbx5, Ppox, Wdfy3, Grk5, Snx17, Gm49948, Akap12, Zmynd15, Rps15a, Bad, Commd3, Ndufs8, Dtx3l,
Eftud2, Ppp1r3g, Ttc4, Kif3a, Pigc, Calhm5, Proser1, Lamc1, Snrpa, Tmem106b, Glt8d1, Mapk13, Lrrc46, Dido1, Kcnip3, Timeless, Aym1, Tmem140, Chmp2a, Fbxo24, Itgav, Frem1, Adam19, Cetn2, Ncam1,
Clasp1, Tiprl, Rsl1d1, Cd55, 4930519P11Rik, Gss, Ccp110, Hdac6, Dnttip1, Hspa12b, Gm11096, Septin2, Zfp639, Kif24, Zfp958, S100a8, Gosr2, Dusp19, Zfyve9, Gm10719, Morc2a, Ugp2, Gm19345, Piga, Pot1a,
Tmem161a, Rpl19, Styk1, Stc2, Lats2, Apol9b, Fam169b, Sqstm1, Zfyve1, Mzt2, Cmpk1, Rufy2, Grb10, Champ1, Ccl9, Dlk1, Mdfic2, Zzz3, Mrpl20, Mmaa, Gcnt2, Mdm4, Nudc, Plpbp, Bend5,
Far1, Cux2, Uba7, Cd160, Cnot1, Styx, Myl1, Tead2, Zbtb32, Gngt2, Zmynd12, Plekhh1, Hoga1, Mvb12b, Gps1, Pafah1b2, Esrra, Cd2ap, Fam216a, Pld3, Rap2c, Fbxw9, Tunar, Thumpd3, Man1a2,
Traf7, Btbd10, Stx4a, Tmtc4, Ccdc86, Anapc15, Ccdc28a, Tmx2, Hectd2, Fancc, Vps52, Rapgefl1, Rwdd1, Tmem74, Ankrd10, P2rx4, Zfp58, Arhgap45, Vipr2, Macir, S1pr2, Avp, Fam162a, Rpl36, Gm20518,
Ttc39d, Rab27a, Trdmt1, Ptprg, Armc8, Hcls1, Cdkl3, Arhgap24, Tnfrsf12a, Lrrc8b, Clip1, App, Crat, Rnf6, Col5a2, Cpeb2, Osbp, Ccdc50, Ctbp2, Nelfe, Srr, Xrra1, Eif4b, Dkc1, Oas3,
Tmem263, Rnf126, Pld1, Sim1, Ddrgk1, Cox5b-ps, Stradb, Myrf, Pin1, Sema4d, Med31, Tbcb, Disp1, Grep1, Lrrfip2, Slc60a1, Plk3, Neu3, Tbl1xr1, Qng1, Stk35, 2610318N02Rik, Med9, Incenp, Mertk,
Mycbp2, Slc31a1, Mrpl43, Six4, Trim36, Psmc3, Exoc3l4, Suz12, Ldhal6b, Txlng, Bfsp1, Pde4dip, Rfx3, Supt5, Emid1, Pitrm1, Me1, Utp3, Psma4, Gba1, Kcnip4, Nudt13, Srp9, Tomm7, Nat8f1,
Tiam1, Gtf2e1, Aggf1, Pgm2l1, Myl12b, Pcdhga3, Prune1, Kif18a, Klk1, Ak8, Stat3, Crk, Zkscan1, Adnp, Prr35, Pttg1, Ttyh2, Dbt, Spata2, Ttc23l, Smc3, Il12a, Nid2, Tfcp2, Sh2b3,
Hspd1, Tfeb, Bri3bp, Ctdsp2, Zbtb2, Ubqln4, Ptrh2, Hemk1, Gabarapl2, Apex2, Zfp663, Phb2, Sv2c, Nfe2l2, Rrp1, Hk2, Ttc8, Borcs5, Snx30, Col27a1, Cfap299, Hoxa11, Cenpp, Hmx3, Nexn,
Arhgef25, Slc4a2, Chd8, AU040320, Chfr, Vps37a, Slc7a2, Polr2c, Tgfbrap1, Yipf5, Tut7, Gm5447, Ramp1, Abcb1b, Nf1, Zfp933, Mtnr1b, Coq9, Smg8, Ubap1, Mtfr1l, Cox19, Zfp65, Zfp574, Tbc1d9b,
Mix23, Srd5a3, Spry4, Cd24a, Ccne2, Pprc1, Rfx6, Atad1, Slc25a29, Hsp90b1, Tdrp, Msrb1, Ostc, Rnls, Nrros, Paf1, Anxa1, Pfdn4, Pelp1, Map2k4, Qsox1, Myc, Commd1, Mrpl15, Laptm4a,
Vcan, Pura, Slc44a4, Ndufa7, Btd, Hace1, Drc10, Vps29, Glce, Zfand5, H2ac22, Pear1, Sirt4, Specc1l, Slc25a28, Gpkow, Gucd1, Hnrnph2, Ccnh, 2810021J22Rik, Rev3l, Glrx, Znrf3, Pdlim2, Gng5,
Klhl25, Tmem80, Creld2, Anapc11, Tstd1, Cnot6l, Tpp2, Lpcat1, Fam20a, Il6, 6030469F06Rik, Cracd, Ube4a, Slc27a6, Tor1a, Thumpd2, Prl2c3, Tecr, Nicol1, Prpsap2, Erlin2, Klhdc8b, Unc80, Jam2, Eprs1,
Ola1, Pik3cd, Wdr76, Rasal2, Fzr1, Dnase1l1, Eps15, Rps4x, Ankrd17, Prxl2a, Lzts2, Fkbp2, 2210418O10Rik, Atp2c1, Hspa1b, B4galt4, Vapa, Ank, Mrps26, Pals1, Rerg, Uqcc1, Trmt10a, Or51ah3, Pmm2,
Parva, Gm11939, Bloc1s3, Rps27a, Uqcc5, Ccs, Lnpep, Phactr4, Eef1d, Fbxo25, Ss18l1, Mphosph8, Snap47, Mfsd8, Acad12, Garin5a, Mycn, Adam12, Ift88, Adamts14, Ppard, Apobr, Thoc1, Mnt, Myo5a,
Tmem94, Ffar4, Phlpp1, Usp37, Arpc4, Nsmce2, Zfp768, Shroom3, Catsperd, Ctc1, Helq, Cdca3, Zfp668, Arhgap11a, Rbm20, Gm42878, Gm14325, Arfrp1, 1700020L13Rik, Zc3hav1, Zfpl1, Snai1, Ddx3x, Fam204a, Fgf20,
Psmd7, Sltm, Kdm3b, Ing5, Kdelr1, Arrdc3, Tex30, Serinc3, E2f5, Ccdc68, Rtkn, Arl13b, Eif1, Fam13c, Pou2f2, Tdrkh, Atp9b, Pnpla2, Fhdc1, Tapbp, Nit1, Tfpt, Zfp617, Zbtb14, Lonrf1,
Pitx3, Ppp2r1a, Socs2, Stambpl1, Ube2g1, Dpm2, Ubox5, Prkg2, Ddx51, Rhbdd1, Usp8, Adam10, Trappc6b, Cox8a, Lysmd1, Ogn, Gbp5, Nop14, Clybl, Kbtbd3, Nckap1l, Vti1b, Raver1, Plagl2, Sh2d4b,
Dnajc25, Arl15, Gm28044, Cfap61, Zc3h13, Vps37c, Csf1, Gpatch8, Dcaf8, Rnpc3, Rcbtb1, Rhoq, Rlf, Sema3g, Atf7ip, Fras1, N4bp3, Trnau1ap, Armh3, Fam171a1, Vps50, Arl6, Naa16, Fsd1l, Zfhx2,
Usp28, Znhit6, Stag3, Mtcl2, Zfp764l1, Nsun2, Cggbp1, Cep20, Zfp84, Tor3a, Vps26a, Cilk1, Tmem87a, Mrpl57, Chchd2l2, Ampd2, Sct, Acads, Epha2, Iqcb1, Gfod1, Upf2, Spmip2, Dscc1, Pdcl,
S100a13, Ugcg, Cnnm4, Foxa1, Srsf6, Zeb2, Alyref2, Arfgef1, Sall4, Mtch2, Ibtk, Mark2, Ttc7b, Nedd4l, Zfp874a, Cyp4v3, Large2, Nnmt, Gale, Rapgef1, Ust, Wdsub1, Sack1g, Ktn1, Fbxl20,
Sf1, Brf2, Gle1, Kazn, Tpm1, Slc41a2, Lemd1, Plrg1, Gm29427, Vgll4, Tipin, Sdk2, Adgrb1, Slc25a40, Alms1, Pip4k2b, Pcdh17, Unc13b, Znhit1, Ube2m, Ralgds, Prss32, Zscan26, Zfp207, M6pr,
Cd59a, Hey2, Ccn5, Fam168a, Plppr3, Dph7, Gnpda1, Myo1d, Zfp672, Exoc7, Zfp839, Gfm1, Gm5464, Lrfn4, Zfp609, Tm2d2, Tmed7, Dnajc15, Pepd, Lrp10, Fgfr2, Cenpm, Ppig, Ahi1, Pmvk,
Mtmr2, Trak2, Hic1, Tax1bp3, Slc68a1, Ucn, Ficd, Serinc4, Wdr70, Rad54b, Itga2b, Hif3a, Agpat2, Zfp110, Mn1, Ift74, Purg, Serp1, Ccdc9b, Myh10, Lage3, Lacc1, Cdc50a, Prex1, Ttc5,
Irx1, Crb3, Hmcn1, Cav2, Mcts2, Tada3, Ciz1, Zfp26, Txlna, Slc12a8, Plk4, Ccdc171, Ipo8, Ghdc, Npff, Cmc2, Sdad1, Baiap3, Pou4f3, Ctxnd2, Olfml1, Smndc1, Nudt8, Mamld1, Pnma8b,
Spr, Utp4, Them7, Ube2k, Zfp64, Per1, Pomgnt1, Srp68, Pcsk4, Gnaq, Bmp8b, Lrrc42, Irgq, Msl3l2, Dstyk, Gin1, Zfp61, H4c1, Tmem108, Egf, Zbtb24, Lpp, Pard3b, Gm17349, Fam234a,
Prepl, Dapp1, Rbm33, Rab21, Gm3086, St7, Ier5, Caap1, Cnot4, Hrob, Zfp697, Ppil3, Nod1, Mphosph9, Sema4f, Yy2, Srsf9, Stc1, Rwdd4a, Rab12, Avpi1, Emc4, Reps1, Ro60, Erbb3,
Itgb4, Pdlim7, Men1, Hycc1, Atp13a3, Ube2l6, Gm28778, Slc39a7, Gm29609, Slk, Nxt1, Spint1, Rnaseh2a, Hsh2d, 4930523C07Rik, Med10, Dus1l, Tdrd7, Tnip1, Zkscan17, Popdc2, Otub1, Lrig3, Prdx4, Jph1,
Etfrf1, Usp33, Gprc5b, Rad23b, Nr2c2ap, Cfap157, Map3k20, Trim56, Zfp13, Etfdh, Tbcel, Siae, Tmem130, Snrpd2, Clpp, Selenow, Bdp1, Rad51b, Dnajc27, Nr2f1, Klhl18, Gxylt2, Ipo11, Epb41, Acd,
Ptpru, Esd, Hmgb1, Mbtps2, Lin28a, Eri3, Trim25, Sh3rf1, Chd9, Pbld1, Ptch2, Slc45a4, Ecm1, Lrrc14, Prickle4, Tnn, Prpf18, Gapvd1, Tlcd1, Lin37, Trmt61a, Esyt1, Gask1a, Gclm, Ppp1r12a,
Mybl2, Pax8, Spx, Mad2l2, Scara5, Napg, Cul2, Cast, Eeig1, Evl, Cnih3, Fastkd3, Wdr89, Hsd3b7, Nfe2l3, Ccnj, Inpp5f, Pidd1, Gnai3, Rab3a, Cd151, Pnck, Slc44a2, Evx1, Msantd1,
Dgka, Gli1, Ivd, Skic3, Mrpl51, Sfswap, Stard13, Cyb5r1, 2810408A11Rik, Rec8, Resf1, Zdhhc21, Mfsd12, Snrnp200, Cyfip1, Thra, Arih1, Coa8, Csdc2, Trappc8, Tuba3a, Boc, Grin3b, Rcan3, Gjc1,
Eya4, Cfap119, Elp1, Misp, Pid1, Pmm1, Mboat1, Baz1b, Rps8, Sap25, Pcnx4, Mdc1, Lrriq3, Vcam1, Exosc4, Cept1, Eloc, Fbxo31, Pianp, Cdc42se2, Abca1, Rnh1, Chmp4b, Hps1, Frrs1,
Jag1, Gar1, Homez, Mrpl48, Ptpn22, Cdc34, Prrc1, Slc12a6, Il33, Nfkbid, Zbtb33, Sirt2, Ttyh1, Rps6ka4, Tyw1, Ino80b, Stxbp2, Eef1g, Eef1akmt3, Inf2, Mgat5, Aanat, Mob1b, Pnpla6, Coa3,
Dpp7, Pts, Myzap, Siglecg, Taf1a, Gm3336, Prr14l, Ppfia3, Ppih, Rps2, Spidr, Plk2, Mast2, Pwwp2a, Arid3a, Gskip, Ppp6c, Zfp644, Pop5, Mrps7, Hacd3, Npm1, Ank3, Stk39, Samd13,
Msantd3, Urgcp, C2, Mtres1, Pkig, Cdin1, Ccnb1, Mapk14, Copz1, Fez2, Ssr3, Rpusd4, Zbtb3, Sarnp, Bcl2l11, Spata33, Dglucy, Bach2, Fancd2, C1d, Nipsnap2, Pnpla8, Vipas39, Hacd1, Heatr3,
Tmem129, Smc1b, Nr5a2, Il1rl1, Rbm39, Lrrcc1, Hnrnpll, Chmp1b2, Cenpe, Scp2, Gm10190, Dpy19l3, Rc3h1, Rangap1, Cutc, Taf13, Rps23rg1, Calu, Bok, Pdss2, Camk4, Itprid1, Sec23ip, Rbis, Mob3a,
Ccndbp1, Cd80, Bmp2k, Dnaja2, Cfap91, Fam219a, Rgl1, Uqcrc2, Foxk1, Klhl36, Pttg1ip, Rcc1l, Chd2, Rnd1, Fads6, Cdk2, Zfp119b, Unc45a, Tmem237, Plekhf1, Gtf2e2, Ttll4, Lrrc31, Spart, Celsr3
